Organism: Homo sapiens
Source: MSigDB 2026.2.Hs, GO biological process

Members (47):
ADCY8, ANGPT1, CALCA, CARD10, CARD14, CCDC88A, CHRNA7, COPS8, DYNAP, ECT2, FGF1, GAS6, IGF1, ITGB1BP1, JAK2, KIF14, LEP, LTA, LTB, LTBR, MT3, NRG1, PIBF1, PILRB, PPIA,
PRKAR1A, PRKAR1B, PRKAR2A, PRKAR2B, PRLR, PTK2B, RIPK1, RIPK3, SESN2, STK11, STRADA, STRADB, TLR3, TLR6, TNFRSF10A, TNFRSF10B, TNFRSF1A, TNFRSF1B, TNFSF15, TOM1L1, TPX2, ZFP91

Gene set: GOBP_ACTIVATION_OF_PROTEIN_KINASE_ACTIVITY
activation of protein kinase activity
Exact source: GO:0032147
